# phosphatidylinositol phosphate binding (GO:1901981)

Organism: Caenorhabditis elegans
Source: WormEnrichr library GO Molecular Function 2018
Set type: genes annotated to a Gene Ontology molecular function

Genes (26):
aka-1 akt-1 akt-2 atg-18 bbs-5 ced-12 cert-1 cnt-1 eea-1 epg-6 hgrs-1 ipla-1 lst-2 lst-4 par-2 ppk-3 rabs-5 rme-4 sgk-1 snx-1 T01H3.2 tag-77 unc-104 wdfy-2 Y47G6A.18
ZK632.12
